# cellular response to increased oxygen levels

Organism: Homo sapiens
Source: Harmonizome dataset GO Biological Process Annotations 2015
Set type: biological process

Any process that results in a change in state or activity of a cell (in terms of movement, secretion, enzyme production, gene expression, etc.) as a result of a stimulus reflecting an increase in the level of oxygen. (Gene Ontology, GO_0036295)

Genes (7):
ATG7 CAV1 EGR1 FAS FOXO1 NOX1 PPARG

Link: http://amigo.geneontology.org/amigo/term/GO:0036295
